Phenotype: abnormal neural fold morphology
Species: Mus musculus
Database: Mouse Genome Informatics, Mammalian Phenotype annotations of single-gene genotypes
Description: any structural anomaly of the elevated margins of the neural groove
Identifier: MP:0011256
Synonyms: abnormal medullary fold morphology
Parent terms: is a abnormal embryonic tissue morphology
Child terms with annotated genes: abnormal neural fold formation (29); abnormal cephalic neural fold morphology (10); absent neural folds (4)

Genes whose perturbation gives this phenotype (8):
- Cripto (cripto, EGF-CFC family member): Cripto<tm1.1Gmin>/Cripto<tm1.1Gmin> PMID:18268105
- Fgfr1 (fibroblast growth factor receptor 1): Fgfr1<tm1Jrt>/Fgfr1<tm1Jrt> PMID:8001822; Fgfr1<tm5Jrt>/Fgfr1<tm5Jrt> PMID:9694798
- Gatad2a (GATA zinc finger domain containing 2A): Gatad2a<tm1Rnu>/Gatad2a<tm1Rnu> PMID:17565372
- Luzp1 (leucine zipper protein 1): Luzp1<tm1Acch>/Luzp1<tm1Acch> PMID:18801334
- Mixl1 (Mix paired-like homeobox): Mixl1<tm1Robb>/Mixl1<tm1Robb> PMID:12117810
- Plpp3 (phospholipid phosphatase 3): Plpp3<tm3.1Stw>/Plpp3<tm3.1Stw> PMID:17610274
- Rad9a (RAD9 checkpoint clamp component A): Rad9a<tm1.1(KOMP)Wtsi>/Rad9a<tm1.1(KOMP)Wtsi> PMID:27671873
- Tmem67 (transmembrane protein 67): Tmem67<tm1Dgen>/Tmem67<tm1Dgen> PMID:23283079

Further genes annotated to more specific terms (41):
- Efna5 (ephrin A5)
- Jarid2 (jumonji and AT-rich interaction domain containing 2)
- T (brachyury, T-box transcription factor T)
- Poglut1 (protein O-glucosyltransferase 1)
- Lmo4 (LIM domain only 4)
- Pax3 (paired box 3)
- Grhl2 (grainyhead like transcription factor 2)
- Vcl (vinculin)
- Smo (smoothened, frizzled class receptor)
- Csk (c-src tyrosine kinase)
- Smarcc1 (SWI/SNF related BAF chromatin remodeling complex subunit C1)
- Fgf8 (fibroblast growth factor 8)
- Bcl10 (B cell leukemia/lymphoma 10)
- Disp1 (dispatched RND transporter family member 1)
- Pabir1 (PP2A A alpha (PPP2R1A) and B55A (PPP2R2A) interacting phosphatase regulator 1)
- Stk11 (serine/threonine kinase 11)
- Cited2 (Cbp/p300-interacting transactivator, with Glu/Asp-rich carboxy-terminal domain, 2)
- Axin1 (axin 1)
- Foxh1 (forkhead box H1)
- Cnbp (cellular nucleic acid binding protein)
- Pdpk1 (3-phosphoinositide dependent protein kinase 1)
- Rtel1 (regulator of telomere elongation helicase 1)
- Hif1a (hypoxia inducible factor 1, alpha subunit)
- Apc (APC, WNT signaling pathway regulator)
- Afdn (afadin, adherens junction formation factor)
- Pkn2 (protein kinase N2)
- Tfap2a (transcription factor AP-2, alpha)
- Mesp1 (mesoderm posterior 1)
- Csnk2a1 (casein kinase 2, alpha 1 polypeptide)
- Nodal (nodal growth differentiation factor)
- Otx2 (orthodenticle homeobox 2)
- Ssbp3 (single-stranded DNA binding protein 3)
- Ovol2 (ovo like zinc finger 2)
- Tcof1 (treacle ribosome biogenesis factor 1)
- Ambra1 (autophagy/beclin 1 regulator 1)
- Gpr161 (G protein-coupled receptor 161)
- Zic2 (zinc finger protein of the cerebellum 2)
- Tcf7l1 (transcription factor 7 like 1 (T cell specific, HMG box))
- Por (cytochrome p450 oxidoreductase)
- Gcsh (glycine cleavage system protein H (aminomethyl carrier))
- Hectd1 (HECT domain E3 ubiquitin protein ligase 1)
